microRNA: hsa-let-7d
Species: Homo sapiens
Database: miRecords validated targets

Validated targets (6):
- SMOX (spermine oxidase): PMID 19939273
- DICER1 (dicer 1, ribonuclease III): PMID 18700235
- EIF4G2 (eukaryotic translation initiation factor 4 gamma 2): PMID 19939273
- RABGAP1L (RAB GTPase activating protein 1 like): PMID 19939273
- DAD1 (defender against cell death 1): PMID 19939273
- DAD3R: PMID 19703567
